# Polymorphous corneal dystrophy

Organism: Homo sapiens
Source: DisGeNET, all sources
Class: Disease or Syndrome

Score 0.3 or more (5):
- ZEB1 (zinc finger E-box binding homeobox 1)
- OVOL2 (ovo like zinc finger 2)
- VSX1 (visual system homeobox 1)
- COL8A2 (collagen type VIII alpha 2 chain)
- GRHL2 (grainyhead like transcription factor 2)

Score below 0.1, mostly text-mined (9):
- KAT14 (lysine acetyltransferase 14)
- PET117 (PET117 cytochrome c oxidase chaperone)
- BCL2L1 (BCL2 like 1)
- COL4A3 (collagen type IV alpha 3 chain)
- CTNNB1 (catenin beta 1)
- ID1 (inhibitor of DNA binding 1)
- KRT19 (keratin 19)
- TGFB2 (transforming growth factor beta 2)
- SLC4A11 (solute carrier family 4 member 11)

UMLS: C0339284
